# amino acid metabolic process

Organism: Sus scrofa
Source: Gene Ontology annotations
Aspect: biological process
Evidence codes: IBA biological aspect of ancestor; IEA electronic annotation

The chemical reactions and pathways involving amino acids, carboxylic acids containing one or more amino groups.

Genes annotated directly (2):
- ACCS (1-aminocyclopropane-1-carboxylate synthase homolog (inactive)): involved in, IBA
- LOC100521486 (putative inactive 1-aminocyclopropane-1-carboxylate synthase-like protein 2): involved in, IBA

Genes annotated directly: involved in, IEA (17):
- CAD (carbamoyl-phosphate synthetase 2, aspartate transcarbamylase, and dihydroorotase)
- GLDC (glycine decarboxylase)
- SDSL (serine dehydratase like)
- HDC (histidine decarboxylase)
- DIO1 (iodothyronine deiodinase 1)
- GLUD1 (glutamate dehydrogenase 1)
- SGSM2 (small G protein signaling modulator 2)
- GOT2 (glutamic-oxaloacetic transaminase 2)
- GGT5 (gamma-glutamyltransferase 5)
- GOT1 (glutamic-oxaloacetic transaminase 1)
- GOT1L1 (glutamic-oxaloacetic transaminase 1 like 1)
- ACY1 (aminoacylase 1)
- TAT (tyrosine aminotransferase)
- THA1 (threonine aldolase 1)
- DDC (dopa decarboxylase)
- OTC (ornithine transcarbamylase)
- SDS (serine dehydratase)

Further genes annotated to more specific terms (196):
HAL, PRODH2, DHTKD1, DBT, HPD, BPHL, A0A5G2Q7V0, GCLC, ARG2, CARNMT1, MRI1, PPAT, GAD1, ARG1, UPB1, ENOSF1, PYCR2, HMGCLL1, APIP, SIRT4, EARS2, YARS2, AARS2, CARS1, FARSA,
GLUL, MTR, NARS2, DARS1, AARSD1, KMO, AMT, GFPT2, ASL, DPYD, AUH, TARS1, SLC25A44, AASDH, GGT1, AASS, SEPHS2, ASRGL1, ACMSD, A0A8W4FM77, DDAH1, AARS1, BLMH, TH, DDO,
KYNU, DAO, AHCY, IARS2, SARS2, MTAP, PARS2, A0A8W4FFR2, PPP1R16A, TDH, LOC110261142, LARS1, A0A8W4FIF9, LOC100515508, A0A287ACB9, CTH, IVD, HGD, GLS2, MARS1, GAD2, RIMKLA, MTHFR, BCKDHA, AMDHD1,
NOS1, NOX4, TARS2, PHGDH, ALDH5A1, CTPS1, CPS1, SHMT1, ALDH6A1, GATB, NARS1, ASS1, MMUT, AFMID, PAH, NIT2, CBS, GPT, AGXT2, GCDH, SARS1, FARSB, HOGA1, LOC100525099, HIBADH,
A0A8W4FFJ1, ALDH4A1, BHMT, NAGS, PIPOX, UCP2, LRRC47, HAAO, SHMT2, GARS1, ASNSD1, WARS2, HPDL, DARS2, GLS, PCBD1, SEPHS1, FOLH1B, GFPT1, TDO2, ASNS, KARS1, DLD, LOC110261667, NADSYN1,
BCAT1, ACAT1, TPH1, VARS2, NOS3, FH, PYCR3, HARS2, ETFB, VARS1, FAH, HIBCH, HSD17B10, CARNS1, RARS2, GMPS, BAAT, DALRD3, HARS1, EPRS1, IARS1, MTRR, GCAT, NOS2, RARS1,
NMNAT2, PSAT1, ECHS1, GCSH, TPH2, A0A287ABJ1, ALDH7A1, NOXRED1, DPEP1, AGXT, IDO1, BCAT2, GATC, ENOPH1, QARS1, LOC100518109, FTCD, HMGCL, GSTZ1, IL4I1, CARS2, PRODH, UROC1, GGH, MARS2,
PSPH, YARS1, WARS1, IDO2, ASPA, BCKDHB, RIMKLB, CTPS2, ABAT, PPM1K, CDO1, OAT, GPT2, LARS2, ALDH18A1, MCCC2, TARS3, FARS2, PYCR1, QRSL1, ADI1

Identifier: GO:0006520
Synonyms: cellular amino acid metabolic process; cellular amino acid metabolism
Parent terms: is a primary metabolic process
Child terms with annotated genes: arginine metabolic process (13); aspartate metabolic process (6); glutamate metabolic process (17); amino acid biosynthetic process (48); amino acid catabolic process (95); aromatic amino acid metabolic process (27); branched-chain amino acid metabolic process (19); carnosine metabolic process (2); amino acid activation (46); proteinogenic amino acid metabolic process (135); non-proteinogenic amino acid metabolic process (31)
